Organism: Mus musculus
Source: Gene Ontology annotations
Aspect: cellular component
Evidence codes: IBA biological aspect of ancestor; IDA direct assay; IEA electronic annotation; ISO sequence orthology

Genes annotated directly (4):
- Selenos (selenoprotein S): part of, IBA; IEA; ISO
- Rnf139 (ring finger protein 139): part of, IBA; ISO
- Syvn1 (synovial apoptosis inhibitor 1, synoviolin): part of, ISO
- Vcp (valosin containing protein): part of, IDA PMID:15215856; IEA; ISO

Genes annotated directly: part of, IEA; ISO (4):
- Amfr (autocrine motility factor receptor)
- Derl1 (Der1-like domain family, member 1)
- H13 (histocompatibility 13)
- Sel1l (sel-1 suppressor of lin-12-like (C. elegans))

GO term: Derlin-1 retrotranslocation complex
A protein complex that functions in the retrotranslocation step of ERAD (ER-associated protein degradation), and includes at its core Derlin-1 oligomers forming a retrotranslocation channel.
Identifier: GO:0036513
Synonyms: Derlin-1 complex; Derlin-1 protein dislocation complex; Derlin-1 retro-translocation complex; Derlin-1 retrotranslocon; ERAD protein dislocation complex
Parent terms: is a membrane protein complex; is a endoplasmic reticulum protein-containing complex; part of endoplasmic reticulum membrane
